GTP cyclohydrolase binding
Xenopus tropicalis, Gene Ontology annotations

Binding to a GTP cyclohydrolase.

Identifier: GO:0044549
Parent terms: is a enzyme binding
Aspect: molecular function
Evidence codes: IBA biological aspect of ancestor

Genes annotated directly (1):
- gchfr (GTP cyclohydrolase I feedback regulator): enables, IBA
